Organism: Homo sapiens
Source: Enrichr library CellMarker Augmented 2021
Set type: marker genes of a cell type
Resource: http://biocc.hrbmu.edu.cn/CellMarker/

Genes (96):
ACVR1, ADAM9, AJUBA, ANO6, ANXA2, ANXA5, AOX1, ARF4, ARSJ, ASPH, AXL, CALU, CAPN2, CAV1, CAV2, CCND1, CD151, CLIC4, COL12A1, CRIM1, DCBLD2, DKK1, EHD2, EPHA2, EVA1A,
EXT1, EXT2, FAM114A1, FBLIM1, FKBP9, FN1, FNDC3B, FRMD6, FSTL1, GNG12, GPX8, HSPG2, ITGA2, ITGA3, ITGAV, ITGB1, ITGB5, KDELR2, KDELR3, LAMB1, LAMB2, LAMC1, LIMA1, LOX, LOXL2,
LTBP2, MET, MYO1B, MYO1C, MYOF, NNMT, NRP1, NTN4, OSMR, PAPSS2, PARVA, PHLDB2, PLOD2, PPIC, PRSS23, RAI14, REEP3, REXO2, RND3, S100A16, SEC23A, SERPINE1, SERPINH1, SHC1, SLC38A2,
SNAI2, SNX7, SRPX, SRPX2, SYDE1, SYNC, TFPI2, THBS1, TM4SF1, TMED7, TNFRSF12A, TPM1, TRAM1, TRAM2, TWF1, TWSG1, UACA, VCL, VEGFC, WWC2, YAP1

Set: Adipose Progenitor cell:Adipose Tissue
